Fructose Intolerance, Hereditary
Homo sapiens, SMPDB, Enrichment Map gene sets

Identifier: SMP0120876

Genes (16):
- AKR1B1 (aldo-keto reductase family 1 member B)
- PMM1 (phosphomannomutase 1)
- HK1 (hexokinase 1)
- PFKL (phosphofructokinase, liver type)
- ALDOA (aldolase, fructose-bisphosphate A)
- FBP1 (fructose-bisphosphatase 1)
- ALDOB (aldolase, fructose-bisphosphate B)
- UXS1 (UDP-glucuronate decarboxylase 1)
- KHK (ketohexokinase)
- GMDS (GDP-mannose 4,6-dehydratase)
- SORD (sorbitol dehydrogenase)
- FCSK (fucose kinase)
- GMPPA (GDP-mannose pyrophosphorylase A)
- PFKFB1 (6-phosphofructo-2-kinase/fructose-2,6-biphosphatase 1)
- MPI (mannose phosphate isomerase)
- TPI1 (triosephosphate isomerase 1)
